Gene list: signal recognition particle, endoplasmic reticulum targeting
Species: Homo sapiens
Database: Harmonizome dataset COMPARTMENTS Curated Protein Localization Evidence Scores
Description: A ribonucleoprotein particle of 325 kDa composed of a 7S (300 nucleotide) RNA molecule and a complex of six different polypeptides. This binds both to the N-terminal signal peptide for proteins destined for the endoplasmic reticulum as they emerge from the large ribosomal subunit and also to the ribosome. This binding arrests further translation thereby preventing the proteins from being released into the cytosol. The SRP-ribosome complex then diffuses to the endoplasmic reticulum where it is bound to the signal recognition particle receptor, which allows resumption of protein synthesis and facilitates the passage of the growing polypeptide chain through the translocon. Through a process involving GTP hydrolysis, the SRP-SRP receptor complex dissociates and SRP returns to the cytosol. Of the six polypeptides of SRP the 54 kDa subunit (SRP54) is the central player. It contains an N-terminal GTPase domain and a C-terminal domain that binds directly to the signal peptide and the SRP RNA. Examples of this component are found in Mus musculus, Saccharomyces cerevisiae and Arabidopsis thaliana. (Gene Ontology, GO_0005786)
Set type: cellular component
Association: protein-cellular component associations by integrating evidence from manual literature curation
Measurement: association by literature curation

Genes (7):
SRP54, SRP68, SRP14, SRP19, SRP9P1, SRP9, SRP72
